Organism: Homo sapiens
Source: Enrichr library Elsevier Pathway Collection
Set type: genes taking part in a curated pathway
Resource: http://www.transgene.ru/disease-pathways/

Genes (30):
- CYP2C8 (cytochrome P450 family 2 subfamily C member 8)
- OPN1MW2 (opsin 1, medium wave sensitive 2)
- CYP1B1 (cytochrome P450 family 1 subfamily B member 1)
- CYP3A5 (cytochrome P450 family 3 subfamily A member 5)
- RDH12 (retinol dehydrogenase 12)
- CYP4A11 (cytochrome P450 family 4 subfamily A member 11)
- CYP2E1 (cytochrome P450 family 2 subfamily E member 1)
- RHO (rhodopsin)
- RPE65 (retinoid isomerohydrolase RPE65)
- CYP2J2 (cytochrome P450 family 2 subfamily J member 2)
- CYP2C19 (cytochrome P450 family 2 subfamily C member 19)
- RDH11 (retinol dehydrogenase 11)
- CYP3A4 (cytochrome P450 family 3 subfamily A member 4)
- ALDH8A1 (aldehyde dehydrogenase 8 family member A1)
- RDH16 (retinol dehydrogenase 16)
- CYP26B1 (cytochrome P450 family 26 subfamily B member 1)
- DHRS4 (dehydrogenase/reductase 4)
- CYP2A
- OPN1SW (opsin 1, short wave sensitive)
- RDH5 (retinol dehydrogenase 5)
- ALDH1A1 (aldehyde dehydrogenase 1 family member A1)
- CYP1A1 (cytochrome P450 family 1 subfamily A member 1)
- CYP26C1 (cytochrome P450 family 26 subfamily C member 1)
- CYP3A7 (cytochrome P450 family 3 subfamily A member 7)
- CYP26A1 (cytochrome P450 family 26 subfamily A member 1)
- ALDH1A3 (aldehyde dehydrogenase 1 family member A3)
- CYP1A2 (cytochrome P450 family 1 subfamily A member 2)
- OPN1MW (opsin 1, medium wave sensitive)
- OPN1LW (opsin 1, long wave sensitive)
- CYP2S1 (cytochrome P450 family 2 subfamily S member 1)

Gene set: Vitamin A (Retinol) Metabolism and Visual Cycle
